Go-Y022
Homo sapiens, Probes & Drugs

Targets (9):
- CYP2D6 (cytochrome P450 family 2 subfamily D member 6 (gene/pseudogene)): biochemical pActivity 6.22
- CYP1A2 (cytochrome P450 family 1 subfamily A member 2): biochemical pActivity 4.38
- STAT3 (signal transducer and activator of transcription 3): cellular pActivity 5.22
- HSD11B1 (hydroxysteroid 11-beta dehydrogenase 1): biochemical pActivity 4.15; cellular pActivity 6.59
- NFE2L2 (NFE2 like bZIP transcription factor 2): cellular pActivity 5.52
- NFKB1 (nuclear factor kappa B subunit 1): cellular pActivity 5.75
- ALOX5 (arachidonate 5-lipoxygenase): biochemical pActivity 5.69
- NFKB2 (nuclear factor kappa B subunit 2): cellular pActivity 5.75
- RELA (RELA proto-oncogene, NF-kB subunit): cellular pActivity 5.75
